Organism: Homo sapiens
Source: Harmonizome dataset GeneSigDB Published Gene Signatures
Set type: PubMedID
Association: gene-PubMedID associations by PubMedID of publication reporting gene signature
Measurement: association by data aggregation

Genes (163):
ABCB10, ACBD3, ADAM15, ADIPOR1, ADORA1, AGT, ARHGEF2, ARID4B, ARV1, ASH1L, ATF3, ATP2B4, BGLAP, BTG2, C4BPA, C4BPB, CACNA1S, CAPN2, CAPN9, CCT3, CD34, CDC42BPA, CHI3L1, CHIT1, CLK2,
CNTN2, COG2, CR1L, CR2, CSRP1, CTSE, DAP3, DISC1, DISP1, DUSP10, DYRK3, EFNA1, EFNA4, EGLN1, ELK4, ENAH, EPHX1, EPRS1, ETNK2, FBXO28, FDPS, FMOD, GALNT2, GBA1, GGPS1,
GNG4, GNPAT, GUK1, HCN3, HHAT, HSD11B1, IKBKE, IL19, IL24, IPO9, IQGAP3, IRF6, ITPKB, KCNK1, KCNK2, KCNN3, KCTD3, KIF14, KIF21B, KISS1, KLHL12, KRTCAP2, LAD1, LAMB3, LBR,
LGR6, LMNA, LMOD1, LPGAT1, LYPLAL1, MAPKAPK2, MARK1, MDM4, MEF2D, MTX1, MYBPH, MYOG, NAV1, NAXE, NEK2, NR5A2, NUP133, NVL, OBSCN, PARP1, PBXIP1, PCNX2, PFKFB2, PGBD5, PHLDA3,
PIGR, PIK3C2B, PKLR, PKP1, PLEKHA6, PLXNA2, PMF1, PMVK, PPFIA4, PPP1R12B, PPP1R15B, PPP2R5A, PRELP, PROX1, PSEN2, PTPN14, PTPN7, PYGO2, RAB25, RAB29, RAB4A, RABIF, RASSF5, RBBP5, RCOR3,
REN, RHBG, RIT1, RNPEP, RPS6KC1, RUSC1, SCAMP3, SEMA4A, SERTAD4, SHC1, SIPA1L2, SLC30A1, SLC35F3, SLC41A1, SMYD2, SOX13, SRGAP2, SSR2, SYT11, SYT14, TAF1A, TAF5L, TARBP1, TBCE, THBS3,
TIMM17A, TMEM9, TNNI1, TNNT2, TOMM20, TP53BP2, TRAF5, TRIM11, TSNAX, TTC13, USH2A, WDR26, ZNF281

Gene set: 18277965-Table4a
Study: PMID:18277965
Link: http://genesigdb.org/genesigdb/signaturedetail.jsp?signatureId=18277965-Table4a
